s19
Homo sapiens, Harmonizome dataset GeneRIF Biological Term Annotations

Set type: biological term
Association: gene-biological term associations from literature-supported statements describing functions of genes
Measurement: association by literature curation

Genes (8):
MAPK14 CHEK2 F13A1 GATA1 F2 RPS19 C5AR1 TNF
